# Self-reported chrons disease 20002 1462

Organism: Homo sapiens
Source: Enrichr library UK Biobank GWAS v1
Set type: genes mapped to variants associated with a trait
Resource: https://www.ukbiobank.ac.uk/tag/gwas/

Genes (10):
HLA-DRA, PTGER4, C6orf47, C1orf141, NKD1, NOD2, HINT1, KLHL1, TSBP1, CYLD
